Disease: primary angle-closure glaucoma
Species: Rattus norvegicus
Database: Alliance of Genome Resources disease annotations
Description: An angle-closure glaucoma characterized by closure of the anterior chamber angle by an intrinsic defect such that aqueous outflow is blocked and the intraocular pressure becomes inappropriately elevated leading to optic nerve damage and visual field loss. Primary angle-closure glaucoma has symptom progressive peripheral vision loss, decreased vision, and pain, redness, and headache in acute cases. Primary angle closure glaucoma can be caused by anatomically narrow angle, defects in the trabecular meshwork, and iris abnormalities. Primary angle-closure glaucoma has a strong genetic component.
Identifier: DOID:1405
Synonyms: HEREDITARY GLAUCOMA, PRIMARY CLOSED-ANGLE; PCAG; primary closed-angle glaucoma
Parent terms: is a angle-closure glaucoma
Evidence codes: IEA electronic annotation

Associated genes (4):
- Acvr1 (activin A receptor type 1): implicated via orthology, IEA based on ACVR1 (Hsa)
- Anapc2 (anaphase promoting complex subunit 2): marker via orthology, IEA based on ANAPC2 (Hsa)
- Col18a1 (collagen type XVIII alpha 1 chain): implicated via orthology, IEA based on COL18A1 (Hsa)
- Myrf (myelin regulatory factor): implicated via orthology, IEA based on MYRF (Hsa)
